PD230932
Homo sapiens, Probes & Drugs

Targets (4):
- MEN1 (menin 1): biochemical pActivity 5.05
- GAA (alpha glucosidase): biochemical pActivity 6.05
- HTT (huntingtin): biochemical pActivity 5.45
- KMT2A (lysine methyltransferase 2A): biochemical pActivity 5.05
